# locomotion involved in locomotory behavior

Organism: Homo sapiens
Source: Gene Ontology annotations
Aspect: biological process
Evidence codes: IEA electronic annotation

Self-propelled movement of a cell or organism from one location to another in a behavioral context; the aspect of locomotory behavior having to do with movement.

Genes annotated directly (1):
- PNOC (prepronociceptin): involved in, IEA

Identifier: GO:0031987
Synonyms: locomotion during locomotory behaviour
Parent terms: is a locomotion; part of locomotory behavior
